# cfa-miR-1840

Organism: Canis lupus familiaris
Source: miRDB v6.0
Method: targets predicted by MirTarget, scored from 50 to 100; a score above 80 is most likely real

Predicted targets, score 80 to 90 (9):
DLA-12, DLA-64, DLA88, KLHL11, LPGAT1, NDUFAF4, OSBPL11, RASSF9, SACM1L

Predicted targets, score 90 to 100 (2):
CTBP2, DAG1

Transcript models since retired from RefSeq, score 80 or more (35):
XM_003640173, XM_005618049, XM_005618050, XM_005618051, XM_005618052, XM_005618053, XM_005618057, XM_005618058, XM_005619930, XM_005621745, XM_005627081, XM_005632318, XM_005632319, XM_005639979, XM_005640259, XM_014108886, XM_014108890, XM_014108891, XM_014110717, XM_014110718, XM_014110719, XM_014111759, XM_014112132, XM_014112134, XM_014112144,
XM_014112147, XM_014112149, XM_014112153, XM_014112155, XM_014118029, XM_014118030, XM_543270, XM_546000, XM_547211, XM_845227
